Gene set: MyD88 cascade initiated on plasma membrane
Species: Homo sapiens
Database: Harmonizome dataset Reactome Pathways 2024
Link: https://reactome.org/PathwayBrowser/#/R-HSA-975871
Set type: pathway
Association: protein-pathway associations from curated pathways
Measurement: association by literature curation

Genes (96):
AGER, ALPK1, APP, ATF1, ATF2, BTRC, CASP8, CHUK, CREB1, CUL1, DUSP3, DUSP4, DUSP6, DUSP7, ECSIT, ELK1, FBXW11, FOS, HMGB1, IKBIP, IKBKB, IKBKG, IRAK1, IRAK2, IRAK4,
JUN, LRRC14, MAP2K1, MAP2K3, MAP2K4, MAP2K6, MAP2K7, MAP3K1, MAP3K7, MAP3K8, MAPK1, MAPK10, MAPK11, MAPK14, MAPK3, MAPK7, MAPK8, MAPK9, MAPKAPK2, MAPKAPK3, MEF2A, MEF2C, MYD88, N4BP1, NFKB1,
NFKB2, NFKBIA, NFKBIB, NKIRAS1, NKIRAS2, NLRC5, NLRX1, NOD1, NOD2, PELI1, PELI2, PELI3, PPP2CA, PPP2CB, PPP2R1A, PPP2R1B, PPP2R5D, RELA, RIPK2, RPS27A, RPS6KA1, RPS6KA2, RPS6KA3, RPS6KA5, S100A12,
S100B, SAA1, SKP1, TAB1, TAB2, TAB3, TIFA, TLR10, TLR5, TNIP2, TP53, TRAF2, TRAF6, UBA52, UBB, UBC, UBE2N, UBE2V1, USP14, USP18, VRK3
